PFOCR Pathway Figure Associations 2023
Organism: Homo sapiens
Source: Harmonizome

## PMC2980759__F1
Examples of the inter-relationship between host, tumor, and environmental factors (pharmaco-epi-bio-genomic triad) that determine the response to tamoxifen in an individual patient (phenotype) (Pathway Figure Optical Character Recognition, )
Genes: CYP2D6, CYP3A4, SRC, SULT1A1

## PMC2898136__F1
Eicosanoids and cancer (Pathway Figure Optical Character Recognition, )
Genes: LTA, LTB, PGD, PGF

## PMC2268796__F6
The signaling pathways regulating cell cycle and differentiation in tumor cells in response to shear stress (Pathway Figure Optical Character Recognition, )
Genes: CDK1, RUNX2, SMAD1, SMAD5

## PMC2972271__F5
The metabolite NAD+ oscillates in a circadian manner (Pathway Figure Optical Character Recognition, )
Genes: CLOCK, NAMPT, SIRT1

## PMC2803288__F4
Schematic diagram depicting the pathway via which GC-A signaling inhibits cardiac hypertrophy (Pathway Figure Optical Character Recognition, )
Genes: GC, GCA, RGS4

## PMC3225948__F7
Three arms of the unfolded protein response stress-responsive signaling pathway (Pathway Figure Optical Character Recognition, )
Genes: ATF4, ATF6, ELF2, XBP1

## PMC2753670__F3
Integration of ITAM and cytokine Jak-STAT signaling (Pathway Figure Optical Character Recognition, )
Genes: IL27, IL4R, JAK1, STAT1, SYK, TYK2

## PMC3078731__F3
Central prostate cancer-related processes and their miRNA-mediated regulation (Pathway Figure Optical Character Recognition, )
Genes: MDM2, PTEN, RHO

## PMC182218__F2
Osteoblasts express components necessary for coordinating mineralization of ECM and phosphate handling by the kidney (Pathway Figure Optical Character Recognition, )
Genes: FGF23, LRP6, MEPE, PHEX, PTH, SFRP4

## PMC1201344__F4
Fasting effects on fatty acid composition (Pathway Figure Optical Character Recognition, )
Genes: FAT1, FAT2, FAT3, FAT4

## PMC2751658__F1
Diagrammatic representation of intracellular pathways of receptor-mediated endocytosis and trafficking: The ligand binding to specific cell surface receptor leads to a selective recruitment of ligand-receptor complexes into clathrin-coated pits (Pathway Figure Optical Character Recognition, )
Genes: DAB2, EPS15, PACS1

## PMC3008616__F1
EGFR pathway and its main downstream effectors (top) (Pathway Figure Optical Character Recognition, )
Genes: BRAF, EGFR, KRAS, PTEN

## PMC111167__F1
BR biosynthesis pathway (Pathway Figure Optical Character Recognition, )
Genes: CPD, CS, GH1

## PMC1681476__F1
An SBGN process diagram (A) and a molecular interaction map (B) of a signaling pathway triggered by ligand binding to EGFR molecules (Pathway Figure Optical Character Recognition, )
Genes: EGF, EGFR, GRB2, MYC, PDK1, SHE

## PMC2769198__F2
Smad4: gatekeeper gene in head and neck squamous cell carcinoma (Pathway Figure Optical Character Recognition, )
Genes: EGF, HGF, SMAD4

## PMC2773416__F6
Diagrammatic representation of intracellular pathways that lead to the production of IL-12p40 and the mechanisms of azithromycin (AZM) to inhibit the expression of IL-12p40 upon the stimulation of LPS/IFNG (Pathway Figure Optical Character Recognition, )
Genes: JUNB, MYD88, STAT1, TRAF6

## PMC3147301__F3
Towards an understanding of the adjuvant action of aluminium (Pathway Figure Optical Character Recognition, )
Genes: IL33, MYD88, NLRP3, TH

## PMC3209254__F9
The multiple mechanisms by which Sox2 regulates the osteoblast lineage (Pathway Figure Optical Character Recognition, )
Genes: APC, BMI1, SOX2

## PMC3229968__F2
Deciphering the role of Nuclear FactorKB in cellular senescence (Pathway Figure Optical Character Recognition, )
Genes: ATM, TAB2, TRAF6

## PMC3156249__F1
B-Myb, Cancer, Senescence, and MicroRNAs (Pathway Figure Optical Character Recognition, )
Genes: CDK2, E2F4, SKP2

## PMC3244200__F4
Epithelial-mesenchymal transition (EMT)-related pathways (Pathway Figure Optical Character Recognition, )
Genes: CDH1, EGF, EGFR, FOS, JUN, SHH

## PMC3099529__F1
Toll-like receptor signaling links dietary fatty acids to the metabolic syndrome (Pathway Figure Optical Character Recognition, )
Genes: IL6R, TLR2, TLR4

## PMC3160099__F7
Pathways that control the onset of adulthood and the terminal differentiation of specific cell lineages are conserved from C (Pathway Figure Optical Character Recognition, )
Genes: FGR, LHB, SF1

## PMC2196458__F7
Fas-signaling pathways in relation to the cytoskeletal networks, the Golgi-sorting compartment, and the surface membrane (Pathway Figure Optical Character Recognition, )
Genes: BID, EGF, EGFR, FADD, FAS, GC

## PMC2895369__F1
High-flux and low-flux systems of electron transfer pathways (Pathway Figure Optical Character Recognition, )
Genes: FES, GPX1, GPX4

## PMC2801624__F1
A home away from home: challenges and opportunities in engineering in vitro muscle satellite cell niches (Pathway Figure Optical Character Recognition, )
Genes: MYF5, NOTCH3, PAX7, VANGL2

## PMC2673242__F1
Loss of PTEN function results in accumulation of PIP3, which activates a cascade of signaling molecules (Pathway Figure Optical Character Recognition, )
Genes: BAD, ELL, MTOR, PDK1, PTEN

## PMC2993607__F1
RB tumor suppressor: a gatekeeper to hormone independence in prostate cancer? (Pathway Figure Optical Character Recognition, )
Genes: BMI1, CDC6, CDK1, CDK4, CDK6, MYC

## PMC2833340__F1
Plane facts of PCP in the CNS (Pathway Figure Optical Character Recognition, )
Genes: ATR, CDC42, CTHRC1, PTK7, ROR2, VASP

## PMC2808051__F20
Reversible phosphorylation regulation of the cell cycle (Pathway Figure Optical Character Recognition, )
Genes: ATM, E2F1, E2F2

